microRNA set: PRAMEF2
Species: Homo sapiens
Database: miEAA, miRTarBase mature

microRNAs (1):
hsa-miR-335-5p
